# resistance to chemicals: increased (virgineone)

Organism: Candida albicans SC5314
Source: Candida Genome Database phenotype annotations

Genes whose perturbation gives this phenotype (2):
- HCH1 (Hch1p): null, heterozygous diploid, competitive growth PMID:19115836
- TEC1 (transcription factor TEC1): null, heterozygous diploid, competitive growth PMID:19115836

Parent terms: is a resistance to chemicals: increased
